negative regulation of focal adhesion disassembly
Rattus norvegicus, Gene Ontology annotations

Any process that stops, prevents, or reduces the frequency, rate or extent of a focal adhesion into its constituent components.

Identifier: GO:0120184
Parent terms: is a regulation of focal adhesion disassembly; is a negative regulation of cell-substrate junction organization
Regulates: negatively regulates focal adhesion disassembly
Aspect: biological process
Evidence codes: ISO sequence orthology; ISS sequence or structural similarity

Genes annotated directly (1):
- Cul5 (cullin 5): involved in, ISS; ISO
